# gallbladder carcinoma

Organism: Caenorhabditis elegans
Source: Alliance of Genome Resources disease annotations
Evidence codes: IEA electronic annotation

A gallbladder cancer that has material basis in abnormally proliferating cells derives from epithelial cells.

Associated genes (13):
- arx-1 (Actin-related protein 3): marker via orthology, IEA based on ACTR3 (Hsa)
- exc-14 (RING-type domain-containing protein): marker via orthology, IEA based on BIRC3 (Hsa)
- F53E2.2 (Actin-depolymerizing factor 1): marker via orthology, IEA based on CFL1 (Hsa)
- gpx-3 (Glutathione peroxidase 3): marker via orthology, IEA based on GPX3 (Hsa)
- gpx-4 (Glutathione peroxidase): marker via orthology, IEA based on GPX3 (Hsa)
- gpx-5 (Glutathione peroxidase): marker via orthology, IEA based on GPX3 (Hsa)
- ptc-1 (Protein patched homolog 1;SSD domain-containing protein): marker via orthology, IEA based on PTCH1 (Hsa)
- ptc-3 (Protein patched homolog 3): marker via orthology, IEA based on PTCH1 (Hsa)
- rac-2 (Ras-related protein rac-2): marker via orthology, IEA based on RAC1 (Hsa)
- T13H5.8 (Lipid scramblase CLPTM1L): implicated via orthology, IEA based on CLPTM1L (Hsa)
- trt-1 (Telomerase reverse transcriptase): implicated via orthology, IEA based on TERT (Hsa)
- ubr-5 (E3 ubiquitin-protein ligase UBR5): implicated via orthology, IEA based on UBR5 (Hsa)
- zoo-1 (Tight junction protein ZO-1): marker via orthology, IEA based on TJP1 (Hsa)

Further genes annotated to more specific terms (3):
cdk-1, acn-1, ddr-2

Identifier: DOID:4948
Synonyms: cancer of the gallbladder; carcinoma of gallbladder
Parent terms: is a carcinoma; is a gallbladder cancer
Child terms with annotated genes: gallbladder adenocarcinoma (3); adenosquamous gallbladder carcinoma (1)
